Organism: Homo sapiens
Source: miEAA, MNDR precursor

microRNAs (193):
hsa-mir-27a, hsa-mir-135a-1, hsa-mir-92a-2, hsa-mir-7-1, hsa-mir-99a, hsa-mir-185, hsa-mir-214, hsa-mir-371a, hsa-mir-335, hsa-mir-516b-2, hsa-mir-320b-2, hsa-mir-218-1, hsa-mir-128-1, hsa-mir-320b-1, hsa-mir-218-2, hsa-mir-373, hsa-mir-1-2, hsa-mir-509-1, hsa-mir-204, hsa-mir-26a-1, hsa-mir-512-2, hsa-mir-194-2, hsa-mir-20b, hsa-mir-544a, hsa-mir-521-2,
hsa-mir-103b-2, hsa-mir-429, hsa-mir-941-3, hsa-mir-450a-2, hsa-mir-194-1, hsa-mir-513a-1, hsa-mir-526a-1, hsa-mir-518a-1, hsa-mir-7-2, hsa-mir-24-1, hsa-mir-124-3, hsa-mir-550b-1, hsa-mir-494, hsa-mir-513a-2, hsa-mir-154, hsa-mir-31, hsa-mir-135a-2, hsa-mir-9-3, hsa-mir-548a-3, hsa-mir-18a, hsa-mir-211, hsa-mir-378d-1, hsa-mir-182, hsa-mir-30a, hsa-mir-19b-2,
hsa-let-7f-2, hsa-mir-1302-4, hsa-mir-367, hsa-mir-16-2, hsa-let-7c, hsa-mir-101-2, hsa-mir-20a, hsa-mir-7-3, hsa-mir-143, hsa-mir-18b, hsa-mir-125b-2, hsa-let-7d, hsa-mir-141, hsa-mir-92a-1, hsa-mir-376a-2, hsa-mir-378d-2, hsa-mir-149, hsa-mir-198, hsa-mir-516a-1, hsa-mir-512-1, hsa-let-7a-2, hsa-mir-15b, hsa-mir-21, hsa-mir-542, hsa-mir-29b-2,
hsa-mir-205, hsa-mir-181b-2, hsa-mir-518a-2, hsa-let-7e, hsa-mir-9-1, hsa-mir-133a-1, hsa-mir-103b-1, hsa-mir-514a-1, hsa-let-7b, hsa-mir-105-1, hsa-mir-30e, hsa-mir-1302-2, hsa-mir-17, hsa-mir-181a-2, hsa-mir-196a-1, hsa-mir-1233-1, hsa-mir-101-1, hsa-mir-550a-2, hsa-mir-516a-2, hsa-mir-519a-1, hsa-mir-153-1, hsa-mir-106b, hsa-mir-1302-6, hsa-mir-519a-2, hsa-mir-200b,
hsa-mir-329-2, hsa-mir-16-1, hsa-mir-181d, hsa-mir-138-2, hsa-mir-376a-1, hsa-mir-221, hsa-mir-302c, hsa-mir-503, hsa-mir-526a-2, hsa-mir-320d-2, hsa-mir-103a-2, hsa-mir-509-3, hsa-mir-383, hsa-mir-9-2, hsa-mir-1233-2, hsa-mir-514a-3, hsa-mir-1-1, hsa-mir-410, hsa-mir-516b-1, hsa-mir-145, hsa-mir-548a-1, hsa-mir-106a, hsa-mir-128-2, hsa-mir-320c-1, hsa-mir-153-2,
hsa-mir-96, hsa-let-7a-1, hsa-mir-326, hsa-mir-3179-1, hsa-mir-3130-2, hsa-mir-1302-5, hsa-mir-10b, hsa-mir-1302-7, hsa-let-7i, hsa-mir-222, hsa-mir-550b-2, hsa-mir-199a-2, hsa-mir-384, hsa-mir-1285-1, hsa-mir-548d-1, hsa-mir-329-1, hsa-mir-515-2, hsa-mir-302d, hsa-mir-320c-2, hsa-mir-497, hsa-mir-181a-1, hsa-mir-550a-1, hsa-mir-302b, hsa-mir-515-1, hsa-mir-199a-1,
hsa-mir-3179-2, hsa-mir-320d-1, hsa-mir-125b-1, hsa-mir-941-4, hsa-mir-30c-1, hsa-mir-3179-3, hsa-mir-451a, hsa-mir-134, hsa-mir-1302-8, hsa-mir-215, hsa-mir-24-2, hsa-let-7a-3, hsa-mir-130b, hsa-mir-183, hsa-mir-107, hsa-mir-514a-2, hsa-mir-610, hsa-mir-99b, hsa-mir-19b-1, hsa-mir-196b, hsa-mir-103a-1, hsa-mir-129-1, hsa-mir-181b-1, hsa-mir-1285-2, hsa-mir-1302-1,
hsa-mir-138-1, hsa-mir-100, hsa-mir-941-1, hsa-mir-152, hsa-mir-105-2, hsa-let-7g, hsa-mir-521-1, hsa-mir-1302-3, hsa-mir-509-2, hsa-mir-3130-1, hsa-mir-124-1, hsa-mir-548a-2, hsa-mir-483, hsa-mir-124-2, hsa-mir-548d-2, hsa-mir-550a-3, hsa-mir-34a, hsa-mir-450a-1

microRNA set: Malignant glioma
